# prune belly syndrome

Organism: Mus musculus
Source: Alliance of Genome Resources disease annotations
Evidence codes: IEA electronic annotation

A syndrome that is characterized by megacystis with disorganized detrusor muscle, cryptorchidism, and thin abdominal musculature with overlying lax skin and that has material basis in homozygous mutation in the CHRM3 gene on chromosome 1q43.

Associated genes (1):
- Chrm3 (cholinergic receptor, muscarinic 3, cardiac): implicated via orthology, IEA based on CHRM3 (Hsa)

Identifier: DOID:0060889
Synonyms: abdominal muscle deficiency syndrome; absence of abdominal muscles with urinary tract abnormality and cryptorchidism; congenital absence of the abdominal muscles; Eagle-Barrett syndrome; EGBRS; Obrinsky syndrome
Parent terms: is a autosomal recessive disease; is a syndrome; is a Multiple Abnormalities
